Organism: Bos taurus
Source: Gene Ontology annotations
Aspect: molecular function
Evidence codes: IBA biological aspect of ancestor; IEA electronic annotation; ISS sequence or structural similarity

Genes annotated directly (3):
- SENP6 (SUMO specific peptidase 6): enables, IEA
- SENP2 (SUMO specific peptidase 2): enables, IEA
- SENP7 (SUMO specific peptidase 7): enables, ISS; IBA; IEA

GO term: SUMO-specific endopeptidase activity
Catalysis of the hydrolysis of peptide bonds between an alpha-carboxyl group and an alpha-amino group within the small conjugating protein SUMO.
Identifier: GO:0070139
Parent terms: is a ubiquitin-like protein-specific endopeptidase activity
